Gene set: Primary progressive aphasia
Species: Homo sapiens
Database: Enrichr library Rare Diseases AutoRIF Gene Lists
Set type: genes associated with a disease
Resource: https://amp.pharm.mssm.edu/geneshot/

Genes (90):
- ACE (angiotensin I converting enzyme)
- ACR (acrosin)
- ADM (adrenomedullin)
- AGL (amylo-alpha-1,6-glucosidase and 4-alpha-glucanotransferase)
- AGRP (agouti related neuropeptide)
- AMN (amnion associated transmembrane protein)
- APOC1 (apolipoprotein C1)
- APOE (apolipoprotein E)
- APP (amyloid beta precursor protein)
- ARC (activity regulated cytoskeleton associated protein)
- ASL (argininosuccinate lyase)
- ATP1A2 (ATPase Na+/K+ transporting subunit alpha 2)
- C9 (complement C9)
- C9orf72 (C9orf72-SMCR8 complex subunit)
- CA1 (carbonic anhydrase 1)
- CA2 (carbonic anhydrase 2)
- CA3 (carbonic anhydrase 3)
- CAD (carbamoyl-phosphate synthetase 2, aspartate transcarbamylase, and dihydroorotase)
- CALB1 (calbindin 1)
- CBS (cystathionine beta-synthase)
- CEL (carboxyl ester lipase)
- CHCHD10 (coiled-coil-helix-coiled-coil-helix domain containing 10)
- CHIA (chitinase acidic)
- CHMP2B (charged multivesicular body protein 2B)
- CIC (capicua transcriptional repressor)
- CIT (citron rho-interacting serine/threonine kinase)
- CNTNAP2 (contactin associated protein 2)
- COIL (coilin)
- CSF1R (colony stimulating factor 1 receptor)
- CTRL (chymotrypsin like)
- DCDC2 (doublecortin domain containing 2)
- ECD (ecdysoneless cell cycle regulator)
- ELL (elongation factor for RNA polymerase II)
- FAS (Fas cell surface death receptor)
- FAU (FAU ubiquitin like and ribosomal protein S30 fusion)
- FOXP2 (forkhead box P2)
- FUS (FUS DNA/RNA binding protein)
- GAA (alpha glucosidase)
- GAN (gigaxonin)
- GBA1 (glucosylceramidase beta 1)
- GDA (guanine deaminase)
- GRN (granulin precursor)
- GSK3B (glycogen synthase kinase 3 beta)
- HP (haptoglobin)
- INHA (inhibin subunit alpha)
- KIAA0319 (KIAA0319)
- KIN (Kin17 DNA and RNA binding protein)
- KIT (KIT proto-oncogene, receptor tyrosine kinase)
- KLK6 (kallikrein related peptidase 6)
- LARS1 (leucyl-tRNA synthetase 1)
- LPA (lipoprotein(a))
- LRRK2 (leucine rich repeat kinase 2)
- LTA (lymphotoxin alpha)
- MAPT (microtubule associated protein tau)
- MSC (musculin)
- MTHFR (methylenetetrahydrofolate reductase)
- NODAL (nodal growth differentiation factor)
- NPS (neuropeptide S)
- PALM (paralemmin)
- PAM (peptidylglycine alpha-amidating monooxygenase)
- PLN (phospholamban)
- PML (PML nuclear body scaffold)
- POLE (DNA polymerase epsilon, catalytic subunit)
- POLK (DNA polymerase kappa)
- PPA1 (inorganic pyrophosphatase 1)
- PRKN (parkin RBR E3 ubiquitin protein ligase)
- PRNP (prion protein (Kanno blood group))
- PSEN1 (presenilin 1)
- PSEN2 (presenilin 2)
- PYY (peptide YY)
- RAP1GAP (RAP1 GTPase activating protein)
- RIOX2 (ribosomal oxygenase 2)
- S100B (S100 calcium binding protein B)
- SERPINA1 (serpin family A member 1)
- SLC2A1 (solute carrier family 2 member 1)
- SOD1 (superoxide dismutase 1)
- SPN (sialophorin)
- SQSTM1 (sequestosome 1)
- SSB (small RNA binding exonuclease protection factor La)
- STH (saitohin)
- STS (steroid sulfatase)
- TANK (TRAF family member associated NFKB activator)
- TARDBP (TAR DNA binding protein)
- TLE5 (TLE family member 5, transcriptional modulator)
- TMEM106B (transmembrane protein 106B)
- TNF (tumor necrosis factor)
- TOMM40 (translocase of outer mitochondrial membrane 40)
- TREM2 (triggering receptor expressed on myeloid cells 2)
- VCP (valosin containing protein)
- WNT3A (Wnt family member 3A)
